Organism: Homo sapiens
Source: KEA3, Cheng.KSIN library
Content: kinase-substrate interactions compiled by Cheng and colleagues

Substrates (22):
ZNF496, CSRP3, MED28, EXOSC7, DDX39A, CPSF3, MTA1, EYA2, DTX1, POGZ, ZNF410, SOX10, DHX32, GTF2B, MXD1, CSTF2T, DCLRE1B, ONECUT1, ZNF597, SFMBT1, CNOT6, NOL7

Kinase: NEK4 (NIMA related kinase 4)
